Organism: Caenorhabditis elegans
Source: WormBase phenotype annotations

Genes whose perturbation gives this phenotype (56):
- air-1 (Aurora kinase): (RNAi) WBPaper00003325
- air-2 (Aurora/IPL1-related protein kinase 2): (RNAi) WBPaper00005264; (RNAi) WBPaper00003320
- atg-7 (Ubiquitin-like modifier-activating enzyme ATG7): (allele) WBPaper00049105
- capg-1 (Condensin complex subunit capg-1): (RNAi) WBPaper00032450
- capg-2 (CAP-G condensin subunit): (RNAi) WBPaper00032450; (RNAi) WBPaper00046016
- car-1 (Protein LSM14 homolog car-1): (RNAi) WBPaper00026922
- cdl-1 (Histone RNA hairpin-binding protein): (RNAi) WBPaper00005085
- chk-1 (Serine/threonine-protein kinase chk-1): (RNAi) WBPaper00024874
- csr-1 (Piwi domain-containing protein): (RNAi) WBPaper00035270
- dpy-26 (Condensin complex subunit dpy-26): (RNAi) WBPaper00032450
- dpy-28 (Condensin complex subunit 1): (RNAi) WBPaper00032450
- drh-3 (Helicase ATP-binding domain-containing protein): (RNAi) WBPaper00027057; (RNAi) WBPaper00035270
- ego-1 (RNA-directed RNA polymerase): (RNAi) WBPaper00035270
- ekl-1 (Tudor domain-containing protein): (RNAi) WBPaper00035270
- elb-1 (Ubiquitin-like domain-containing protein): (RNAi) WBPaper00026616
- elc-1 (Elongin-C): (RNAi) WBPaper00026616
- erh-2 (Enhancer of rudimentary homolog 2): (RNAi) WBPaper00056900
- gid-7 (CTLH domain-containing protein;WD_REPEATS_REGION domain-containing protein): (RNAi) WBPaper00024874
- gmn-1 (Geminin homolog): (RNAi) WBPaper00025073
- hcp-6 (Condensin-2 complex subunit hcp-6): (RNAi) WBPaper00032450; (RNAi) WBPaper00046016
- his-11 (Histone H2B 1): (RNAi) WBPaper00005085
- his-12 (Histone H2A): (RNAi) WBPaper00005085
- his-13 (Histone H3): (RNAi) WBPaper00005085
- his-15 (Histone H2B 1): (RNAi) WBPaper00005085
- his-16 (Histone H2A): (RNAi) WBPaper00005085
- his-25 (Histone H3): (RNAi) WBPaper00005085
- his-42 (Histone H3): (RNAi) WBPaper00005085
- his-43 (Histone H2A): (RNAi) WBPaper00005085
- his-44 (Histone H2B 1): (RNAi) WBPaper00005085
- his-46 (Histone H4): (RNAi) WBPaper00005085
- his-56 (Histone H4): (RNAi) WBPaper00005085
- his-64 (Histone H4): (RNAi) WBPaper00005085
- his-9 (Histone H3): (RNAi) WBPaper00005085
- kle-2 (Condensin-2 complex subunit kle-2): (RNAi) WBPaper00032450
- klp-19 (Kinesin-like protein klp-19): (RNAi) WBPaper00024405
- knl-1 (Outer kinetochore KNL1 complex subunit knl-1): (RNAi) WBPaper00037073
- M106.6 (ncRNA): (RNAi) WBPaper00005264
- mbk-2 (Dual specificity tyrosine-phosphorylation-regulated kinase mbk-2): (RNAi) WBPaper00006085
- mdf-1 (uncharacterized protein): (RNAi) WBPaper00040620
- mdf-2 (HORMA domain-containing protein;Mitotic spindle assembly checkpoint protein MAD2A): (RNAi) WBPaper00066637
- mix-1 (Mitotic chromosome and X-chromosome-associated protein mix-1): (RNAi) WBPaper00005264; (RNAi) WBPaper00032450
- pid-3 (Protein pid-3): (allele) WB:WBVar00251304; (RNAi) WBPaper00056900
- rack-1 (Small ribosomal subunit protein RACK1): (RNAi) WBPaper00034709
- rbx-1 (RING-box protein 1): (RNAi) WBPaper00006218
- san-1 (BUB1 N-terminal domain-containing protein): (RNAi) WBPaper00026995
- sep-1 (Separin homolog sep-1): (RNAi) WBPaper00040142
- smc-4 (Structural maintenance of chromosomes protein 4): (RNAi) WBPaper00005264; (RNAi) WBPaper00032450; (RNAi) WBPaper00056900; 1 more
- sur-6 (Serine/threonine-protein phosphatase 2A regulatory subunit sur-6): (RNAi) WBPaper00038325
- tofu-6 (Embryonic developmental protein tofu-6): (allele) WBPaper00056900; (RNAi) WBPaper00056900
- tost-1 (Protein tost-1): (RNAi) WBPaper00056900
- VM106R.1 (BTB domain-containing protein): (RNAi) WBPaper00005264
- Y23H5A.12: (allele) WB:WBVar00251304
- Y43F4B.11 (ncRNA): (RNAi) WBPaper00024405
- Y43F4B.12 (ncRNA): (RNAi) WBPaper00024405
- Y65B4A.4 (uncharacterized protein): (RNAi) WBPaper00005264
- Y69A2AR.t2 (tRNA-Glu): (RNAi) WBPaper00066637

Phenotype: anaphase bridging
Chromosomal masses fail to fully separate and remained linked during anaphase.
Identifier: WBPhenotype:0001875
Parent terms: is a mitotic chromosome segregation variant
